# nuclear periphery

Organism: Drosophila melanogaster
Source: Gene Ontology annotations
Aspect: cellular component
Evidence codes: IBA biological aspect of ancestor; IDA direct assay; IEA electronic annotation

The portion of the nuclear lumen proximal to the inner nuclear membrane.

Genes annotated directly (18):
- xmas (xmas): located in, IDA PMID:18034162
- Rad60 (Rad60): located in, IDA PMID:26502056
- Nup154 (Nucleoporin 154kD): located in, IDA (part of invertebrate nurse cell) PMID:17410542; IDA PMID:9732281
- koi (klaroid): located in, IDA PMID:20702563
- Nup93-1 (Nucleoporin 93kD-1): located in, IDA PMID:31784359
- Pits (Protein interacting with Ttk69 and Sin3A): located in, IDA PMID:23341925
- CSN7 (COP9 signalosome subunit 7): located in, IDA PMID:17295838
- LamC (Lamin C): located in, IDA PMID:20702563
- Ote (Otefin): located in, IDA PMID:20702563
- e(y)2 (enhancer of yellow 2): located in, IDA PMID:18034162
- dgrn (degringolade): located in, IDA PMID:26502056
- gcl (germ cell-less): located in, IDA PMID:19393317
- lqf (liquid facets): located in, IDA PMID:19305132
- Nup153 (Nucleoporin 153kD): located in, IDA PMID:20174442
- Mgtor (Megator): located in, IDA PMID:12027452; IDA PMID:20174442; IEA
- Nup107 (Nucleoporin 107kD): located in, IDA PMID:31784359
- CSN5 (COP9 signalosome subunit 5): located in, IDA PMID:17295838
- APC4 (Anaphase Promoting Complex subunit 4): is active in, IBA | located in, IEA

Further genes annotated to more specific terms (13):
Arp3, Arpc1, Dis3, fs(1)Ya, Haspin, Lam, Rrp4, Rrp42, Rrp6, Ski6, Su(var)2-10, Topors, yuri

Identifier: GO:0034399
Parent terms: is a cellular anatomical structure; part of nuclear lumen
Child terms with annotated genes: nuclear lamina (15)
